Organism: Xenopus tropicalis
Source: Alliance of Genome Resources disease annotations
Evidence codes: IEA electronic annotation

Associated genes (1):
- nprl2 (NPR2 like, GATOR1 complex subunit): implicated via orthology, IEA based on NPRL2 (Hsa), Nprl2 (Dme)

Disease: familial focal epilepsy with variable foci 2
A familial focal epilepsy with variable foci that has material basis in heterozygous mutation in the NPRL2 gene on chromosome 3p21.
Identifier: DOID:0081422
Synonyms: FFEVF2; NPRL2-RELATED CONDITION
Parent terms: is a familial focal epilepsy with variable foci
